Vacuolar atpase v0 domain subunits (VHA-V0)
Drosophila melanogaster, FlyBase gene groups

Identifier: FBgg0000189
Parent terms: subgroup of Vacuolar atpase subunits (VHA)

Members (18):
VhaM9.7-c, Vha16-4, Vha16-3, VhaAC39-2, VhaM9.7-a, VhaM9.7-d, Vha100-5, Vha100-4, Vha16-1, VhaPPA1-1, VhaPPA1-2, VhaAC39-1, Vha100-2, Vha16-2, Vha100-3, Vha16-5, VhaM9.7-b, Vha100-1
